Gene list: Inflammatory breast cancer
Species: Homo sapiens
Database: Enrichr library Rare Diseases GeneRIF Gene Lists
Set type: genes associated with a disease
Resource: https://www.ncbi.nlm.nih.gov/gene/about-generif

Genes (150):
XIAP, MMP9, S100A7, EGFR, ICAM1, CXCL1, IL6, GPER1, CCL18, TLR5, TNF, TLR3, IKBKB, MAP3K8, RHOC, IL10, TLR4, MMP13, RHOA, HIF1A, PARP1, CCAR2, IL1A, CTNNB1, PTGER4,
LCN2, VDR, JAK2, ADIPOQ, CTSK, ESR1, CCL2, TOP2A, CHI3L1, JUN, CXCL8, CDH1, EZH2, ESR2, MIF, CRP, NOD2, PTK2, NFKB1, IL33, WNT1, PLAU, MIR155, ALK, CTSB,
MAPK1, AHR, NR3C1, CEACAM1, IL12B, PPARG, BRCA1, MTOR, IL3, ABCB1, AIF1, CCN6, MARCKS, STAT3, STAT1, IL18, PTGS2, TLR9, HP, MMP8, TP53, LTB4R2, AR, AKT1, BCL2,
C5, PTEN, SDC1, PDCD1, MUC1, NAMPT, CXCR4, MIR21, ZFP36, IL32, RETN, ALOX12, TNC, GLI1, RARB, DLX4, ZEB1, ANXA1, NOS2, MTHFR, NCOA3, HMGB1, NOD1, MMP1, TNFRSF11A,
S100A8, TNFRSF11B, CXCL12, TNFSF11, CCL4, IL1RN, IRF1, LTA, SOD2, MYC, CD274, ERBB2, WNT5A, BRIP1, IL1R1, SERPINE1, ELAVL1, RET, IL4, IL17A, PGR, MAPK8, HCAR2, PLAUR, PON1,
CEBPD, ABCG2, S1PR3, TGFB1, IFNG, ITGB1, CCL3, S100A9, ENPP2, TGM2, RELA, IL33R, MMP2, IL1B, CAV1, SNAI2, OSM, CD44, VEGFA, CYP19A1, CXCL16, SLC7A11, CCL5, CCR2, SOCS3
